Organism: Homo sapiens
Source: miEAA, miRTarBase mature

microRNAs (1):
- hsa-miR-335-5p

microRNA set: ARHGAP45
